Organism: Mus musculus
Source: miEAA, GO Annotations indirect mature

microRNAs (4):
mmu-miR-5107-5p, mmu-miR-501-5p, mmu-miR-590-3p, mmu-miR-363-5p

microRNA set: titin-telethonin complex (GO:1990733)
